GO term: morphogen activity
Species: Homo sapiens
Database: Gene Ontology annotations
Description: Acts as a trigger for a pattern specification process when present at a specific concentration within a gradient.
Identifier: GO:0016015
Parent terms: is a receptor ligand activity
Aspect: molecular function
Evidence codes: IBA biological aspect of ancestor; IDA direct assay; IEA electronic annotation; ISS sequence or structural similarity; NAS non-traceable author statement; TAS traceable author statement

Genes annotated directly (9):
- CER1 (cerberus 1, DAN family BMP antagonist): enables, IDA PMID:9660951; IBA
- DAND5 (DAN domain BMP antagonist family member 5): enables, ISS; IBA; IEA
- DHH (desert hedgehog signaling molecule): enables, ISS (occurs in extracellular region); ISS
- GREM1 (gremlin 1, DAN family BMP antagonist): enables, ISS PMID:9660951
- IHH (Indian hedgehog signaling molecule): enables, IDA PMID:21537345; IEA
- NBL1 (NBL1, DAN family BMP antagonist): enables, ISS; IEA
- NODAL (nodal growth differentiation factor): enables, NAS PMID:21159651
- SHH (sonic hedgehog signaling molecule): enables, TAS (part of dopaminergic neuron differentiation) PMID:24431302; IDA (has input PTCH1; part of smoothened signaling pathway) PMID:29954986; IDA (has input PTCH1; part of smoothened signaling pathway) PMID:29995851; IDA (has input PTCH1; part of smoothened signaling pathway) PMID:30139912; 5 more
- WNT1 (Wnt family member 1): enables, TAS (part of dopaminergic neuron differentiation) PMID:24431302
